Organism: Homo sapiens
Source: DisGeNET, curated associations
Class: Neoplastic Process

Associated genes (4):
- NF1 (neurofibromin 1): score 0.40; CGI; 0 papers
- NRAS (NRAS proto-oncogene, GTPase): score 0.33; CTD; 1 papers
- HTRA1 (HtrA serine peptidase 1): score 0.30; ORPHANET; 1 papers
- SH3PXD2A (SH3 and PX domains 2A): score 0.30; ORPHANET; 1 papers

Disease: Malignant Peripheral Nerve Sheath Tumor
UMLS: C0751690
